GOMF_TETRAPYRROLE_BINDING
Mus musculus, MSigDB 2026.2.Mm, GO molecular function

tetrapyrrole binding

Exact source: GO:0046906

Members (188):
Fech Cblif Cyb5r4 Pgrmc2 Cyp2j12 Cyp3a25 Ptges2 Cycs Cyp2d26 Cyp11a1 Cyp4a31 Nr1d1 Cyp2w1 Cyp11b2 Cybb Cyp27a1 Steap3 Nox4 Cyp2c66 Cyp2j6 Mpo Cyp26a1 Cyp2c40 Cyp27b1 Cyp3a57
Cyp26c1 Cyp19a1 Cyp2ab1 Dgcr8 Gucy1a1 Suox Hbb-y Cyp2d22 Cyp3a11 Cyp2d9 Cyc1 Duox1 Cyp2j5 Cyct Cyp2a4 Cyp2u1 Cyp2r1 Cyp2b23 Ptgis Cyp4v3 Cyp2j8 Cyp2c67 Ambp Hbq1b Cyp20a1
Cyp2c39 Cyp4a32 Steap1 Cyp2j9 Mmab Nox3 Cyp2c65 Cyp2d34 Tcn2 Cyp2c37 Cyp7b1 Prdx1 Cyp4f37 Alb Cyp1b1 Cyp2f2 Cyp21a1 Cyp4b1 Sdhd Cyp1a2 Cyp8b1 Cyp3a13 Cyp4a29 Ngb Cyp7a1
Lpo Hmox1 Cyp4a14 Cyp3a44 Hba-x Cyp2d11 Hmox2 Mb Cyp2c23 Cyp39a1 Cyp2c68 Cyp2d40 Cyp4x1 Cyp26b1 Mtr Cyp4f39 Nos2 Kcnh7 Cyp4f13 Upk3bl Sdhc Epx Cyp2a12 Cyp11b1 Cyp4a12b
Pxdn Pgrmc1 Cyp2b9 Gucy1b2 Ptgs2 Flvcr1 Cyp4a30b Cyp3a59 Cyp2d12 Cyb5a Abcb6 Jak2 Cyp2c38 Cyp2j13 Cyp4f18 Cyb561d2 Rsad1 Ido1 Gucy1a2 Flvcr2 Tdo2 Cyp4a12a Hrg Cyp4a10 Ptgs1
Tbxas1 Gucy1b1 Slc48a1 Cyp3a16 Cd320 Duox2 Eif2ak1 Cygb Hbq1a Cyb5b Cyp2c70 Cbs Cyp4f40 Hebp2 Cyp2j7 Cyp17a1 Cat mt-Co1 Cyp2c50 Tpo Cyp1a1 Hpx Cyp2g1 Cyba Cyp4f17
Cyp46a1 Adgb Cyp4f15 Steap4 Stc2 Cyp51 Hbb-bh2 Cyp2c54 Cyp2b19 Hbb-bs Cyp2c69 Cyp2t4 Cyp2a22 Cyp2e1 Nos1 Cyp4f14 Cyp3a41a Cyp2c55 Cyp2s1 Hbb-bh1 Ido2 Cyp2b13 Nos3 Cyb5d2 Cyp2a5
Hba-a1 Cyp4f16 Thap4 Src Cyp2c29 Cyp2d10 Hccs Cyp2b10 Fa2h Mmut Hebp1 Cyp24a1 Cyp2j11
